# syndactyly

Organism: Mus musculus
Source: Rat Genome Database disease ontology annotations
Evidence codes: IAGP association of genotype and phenotype; ISO sequence orthology

A synostosis that results in the fusion of two or more digits.

Genes annotated directly (39):
- Aff2 (AF4/FMR2 family, member 2): ISO from ClinVar PMID:25741868
- Rab23 (RAB23, member RAS oncogene family): ISO from ClinVar PMID:25741868
- Man1b1 (mannosidase, alpha, class 1B, member 1): ISO from ClinVar PMID:28940310
- Cdh20 (cadherin 20): ISO from ClinVar PMID:25741868
- Phip (pleckstrin homology domain interacting protein): ISO from ClinVar PMID:25741868
- Tlk2 (tousled-like kinase 2 (Arabidopsis)): ISO from ClinVar PMID:25741868
- Hmga2 (high mobility group AT-hook 2): ISO from ClinVar PMID:25741868
- Ago4 (argonaute RISC catalytic subunit 4): ISO from ClinVar PMID:25741868
- Crebbp (CREB binding protein): ISO from ClinVar PMID:25741868
- Ltbp1 (latent transforming growth factor beta binding protein 1): ISO from ClinVar PMID:25741868
- Fgd1 (FYVE, RhoGEF and PH domain containing 1): ISO from ClinVar PMID:25741868
- Aggf1 (angiogenic factor with G patch and FHA domains 1): ISO from ClinVar PMID:25741868
- Irf6 (interferon regulatory factor 6): ISO PMID:12219090
- Jag2 (jagged 2): ISO from CTD PMID:9531541
- Celsr2 (cadherin, EGF LAG seven-pass G-type receptor 2): ISO from ClinVar PMID:27894351
- Nedd4l (neural precursor cell expressed, developmentally down-regulated gene 4-like): ISO from CTD PMID:27694961
- Armc9 (armadillo repeat containing 9): ISO from ClinVar PMID:17576681
- Med13l (mediator complex subunit 13-like): ISO from ClinVar PMID:25741868
- Eri1 (exoribonuclease 1): ISO from ClinVar PMID:25741868
- Ofd1 (OFD1, centriole and centriolar satellite protein): ISO from ClinVar PMID:25741868
- Trp63 (transformation related protein 63): ISO from ClinVar PMID:10535733
- Chd7 (chromodomain helicase DNA binding protein 7): ISO from ClinVar PMID:16763960
- Grin2b (glutamate receptor, ionotropic, NMDA2B (epsilon 2)): ISO from ClinVar PMID:25741868
- L1cam (L1 cell adhesion molecule): ISO from ClinVar PMID:10797421
- Lrp2 (low density lipoprotein receptor-related protein 2): ISO from ClinVar PMID:25741868
- Dync2h1 (dynein cytoplasmic 2 heavy chain 1): ISO from ClinVar PMID:24183451
- Plaa (phospholipase A2, activating protein): ISO from ClinVar PMID:16199547
- Fbn2 (fibrillin 2): IAGP PMID:11285249
- Lrp4 (low density lipoprotein receptor-related protein 4): ISO from CTD PMID:16207730
- Phf6 (PHD finger protein 6): ISO from ClinVar PMID:12415272
- Hoxd13 (homeobox D13): ISO from CTD; ISO from ClinVar PMID:22233338
- Rab19 (RAB19, member RAS oncogene family): ISO from ClinVar PMID:25741868
- Gdf5 (growth differentiation factor 5): IAGP PMID:18984342
- Cibar1 (CBY1 interacting BAR domain containing 1): ISO from CTD PMID:30395363
- Gli3 (GLI-Kruppel family member GLI3): ISO PMID:25267529; ISO from ClinVar PMID:25741868
- Fgfr2 (fibroblast growth factor receptor 2): ISO from ClinVar PMID:10067911
- Sall1 (spalt like transcription factor 1): ISO from ClinVar PMID:28492532
- Fzd4 (frizzled class receptor 4): ISO from CTD PMID:17103440
- Dll3 (delta like canonical Notch ligand 3): ISO from ClinVar PMID:15717203

Genes annotated directly: ISO from ClinVar (10):
- Actb (actin, beta)
- Arid1a (AT-rich interaction domain 1A)
- Col1a2 (collagen, type I, alpha 2)
- Ep300 (E1A binding protein p300)
- Kmt2c (lysine (K)-specific methyltransferase 2C)
- Naa15 (N(alpha)-acetyltransferase 15, NatA auxiliary subunit)
- Smc1a (structural maintenance of chromosomes 1A)
- Tbx1 (T-box 1)
- Trio (triple functional domain (PTPRF interacting))
- Trip12 (thyroid hormone receptor interactor 12)

Further genes annotated to more specific terms (46):
- Twist1 (twist basic helix-loop-helix transcription factor 1)
- Nog (noggin)
- Ripk4 (receptor-interacting serine-threonine kinase 4)
- Shh (sonic hedgehog signaling molecule)
- Nectin4 (nectin cell adhesion molecule 4)
- Bclaf1 (BCL2-associated transcription factor 1)
- Nhej1 (non-homologous end joining factor 1)
- Borcs6 (BLOC-1 related complex subunit 6)
- Ckap2l (cytoskeleton associated protein 2-like)
- Med23 (mediator complex subunit 23)
- Evx2 (even-skipped homeobox 2)
- Bhlha9 (basic helix-loop-helix family, member a9)
- Fbln1 (fibulin 1)
- Smo (smoothened, frizzled class receptor)
- Col11a2 (collagen, type XI, alpha 2)
- Fras1 (Fraser extracellular matrix complex subunit 1)
- Fgfr3 (fibroblast growth factor receptor 3)
- Wdr81 (WD repeat domain 81)
- Chuk (conserved helix-loop-helix ubiquitous kinase)
- Myo18b (myosin XVIIIb)
- Bag2 (BCL2-associated athanogene 2)
- Grip1 (glutamate receptor interacting protein 1)
- Fgf16 (fibroblast growth factor 16)
- Fgf10 (fibroblast growth factor 10)
- Chst11 (carbohydrate sulfotransferase 11)
- Wdpcp (WD repeat containing planar cell polarity effector)
- Hoxd12 (homeobox D12)
- Aipl1 (aryl hydrocarbon receptor-interacting protein-like 1)
- Tlcd3a (TLC domain containing 3A)
- Ccnq (cyclin Q)
- Cacna1c (calcium channel, voltage-dependent, L type, alpha 1C subunit)
- Fgfr1 (fibroblast growth factor receptor 1)
- Odad1 (outer dynein arm docking complex subunit 1)
- Lmbr1 (limb region 1)
- Frem2 (Fras1 related extracellular matrix protein 2)
- Nectin1 (nectin cell adhesion molecule 1)
- Gnb5 (guanine nucleotide binding protein (G protein), beta 5)
- Ihh (Indian hedgehog)
- Frem1 (Fras1 related extracellular matrix protein 1)
- Megf8 (multiple EGF-like-domains 8)
- Adamts14 (ADAM metallopeptidase with thrombospondin type 1 motif 14)
- Ift70b (intraflagellar transport 70B)
- Mpc1 (mitochondrial pyruvate carrier 1)
- Sost (sclerostin)
- Gja1 (gap junction protein, alpha 1)
- Lsm10 (U7 snRNP-specific Sm-like protein LSM10)

Identifier: DOID:11193
Synonyms: polysyndactyly; symphalangism; symphalangy; syndactylia; syndactylias; webbing of digits
Parent terms: is a synostosis; is a Congenital Limb Deformities
Child terms with annotated genes: brachydactyly-syndactyly syndrome (1); tarsal-carpal coalition syndrome (1); popliteal pterygium syndrome (3); Timothy syndrome (1); synpolydactyly (6); sclerosteosis (2); oculodentodigital dysplasia (2); cleft lip-palate-ectodermal dysplasia syndrome (1); periventricular nodular heterotopia 7 (1); orofacial cleft 7 (1); LADD syndrome (3); Fraser syndrome (16); Cenani-Lenz syndactyly syndrome (1); congenital heart defects, hamartomas of tongue, and polysyndactyly (1); syndactyly type 8 (1); syndactyly type 1 (2); syndactyly type 3 (1); syndactyly type 4 (2); syndactyly type 5 (2); syndactyly-telecanthus-anogenital and renal malformations syndrome (1); Filippi syndrome (1); acrocephalosyndactylia (8); Ectodermal Dysplasia-Syndactyly Syndrome (1); Autosomal Recessive Syndrome of Syndactyly, Undescended Testes and Central Nervous System Defects (1); Stapes Ankylosis with Broad Thumbs and Toes (1); Mesoaxial Synostotic Syndactyly with Phalangeal Reduction (1); Winter Shortland Temple Syndrome (1)
